Organism: Homo sapiens
Source: ChEA3 tissue library, circulatory
Content: genes co-expressed with the factor in samples of this tissue

Co-expressed genes (300):
ZNF17, NCF1B, HIGD1AP3, GFI1, TMPRSS11A, RPL21P24, AL132640.1, OR4F13P, CCL8, AC006042.8, RP11-829H16.1, C1DP4, CYCSP30, EMX1, CLPS, ZAR1L, RP11-457M11.6, GPR55, SULT6B1, CNBD2, EFCAB14P1, SUGT1P2, RPL17P11, RP3-477M7.5, RP11-102M11.1,
RPSAP73, RP11-190C22.1, CTD-3066C23.1, MYBPC2, CTD-2006C1.13, KLF3P1, SH3GL3, TRAJ4, TMPRSS11CP, FCGR1CP, RPL39P28, HIGD1AP14, GARIN4, RP11-420K14.1, MTCO2P33, SSX5, FRMD8P1, LAIR2, RNF43, SETP7, MRPL40P1, RP11-589N15.1, RP11-790I12.6, NDUFB9P1, TMPOP1,
TRAV5, HMGN2P9, RP11-63A23.2, FCF1P7, CTD-2200P10.3, CTD-2309H9.4, GOLGA8F, CYCSP1, RP11-834C11.12, PTP4A1P5, RP11-618I10.3, BAAT, RP11-704M14.2, RP11-141C7.5, RP11-820K3.3, RP11-158I9.1, SMIM11P1, RP11-178C3.1, RP11-164O23.5, H2BC2P, OR10AA1P, RP11-622A1.1, CTD-2057J6.2, RP13-198D9.4, TRAJ32,
GS1-115M3.4, TPSD1, FADS2B, EIF4E2P2, RPL37P1, FOXH1, AC004920.2, RPS29P12, RP11-14K2.1, RP11-791G16.5, DPPA5P1, FOXE1, AC009362.2, ILDR1, AC074338.4, GPR42, TMEM114, CEACAM4, SMIM35, CTD-2647E9.1, CYCSP43, C1GALT1P1, AGGF1P6, RPL37P10, RP11-561N12.2,
RPL31P9, HMGB3P18, CYCSP44, ITIH4, GPATCH11P1, RP11-156G14.6, FFAR1, AC007325.1, SKAP1, HMGN2P34, RPL21P122, RP11-446P9.1, RPL37P2, BARX1, NDUFS5P3, AL049794.1, RP11-331H13.1, DIRC3, C19orf38, RP6-22P16.1, GPR19, KLF2P1, RPS19P1, RP11-1217F2.1, CTD-2509G16.1,
RPL30P11, GZMA, RPS19P3, TRBJ2-1, CRLF2, OR2T11, NRN1L, RP11-366M4.17, FAT2, MRPS18CP4, CTC-470C15.1, AC025750.5, RPL13AP, RP11-68I18.2, XTBD1P2, AOC1, NEURL1, RP11-174N3.4, RPS15AP18, CPA3, RPL31P7, CTD-2353N24.1, ZNF735, CST5, RP11-480N24.4,
RPS15AP17, ASGR2, RPL35P6, RP5-1174J21.1, LAMTOR3P2, FAM133CP, TRAJ50, C1DP3, RP11-402P6.6, AGGF1P9, SNRPEP5, RP1-273G13.2, SDR42E2, CTC-398G3.1, TTLL10, ARL6IP1P2, RP4-799P18.5, EIF1P1, AC092651.1, LGALS7B, RPL39P33, RPS26P43, AC068044.1, FAM178B, SLC18A2,
GOLGA8G, CYCSP28, MTCO3P8, RP13-444K19.1, HIGD1AP12, TCHH, RP11-142L4.2, HCG4P11, RPL31P12, WNT10B, ATP5MKP1, RP11-268I9.4, EIF3KP3, AURKAP1, RPS15AP1, RP4-814D15.2, NDUFB4P12, LYSMD2, RPL23AP38, AC007679.4, TERB1, RPL18AP15, FAM238A, SRRM1P3, RP5-875O13.6,
PNRC2P1, CTD-2299I21.1, PVRIG, RP5-882O7.1, ELOCP33, SLC39A5, CICP12, RP11-366M4.15, ZNF679, A1CF, HMGB1P19, IFITM8P, RP11-410C4.1, H3P36, C1DP2, RP11-388B24.4, RP11-214O14.1, RPS20P1, ZNF10, CYB5AP4, RP11-159F24.2, RP5-1118D24.2, RP11-76H14.2, FUT3, AC007389.2,
UBE2V1P3, HMGN2P24, DGKB, AF241726.2, POLR3GP1, CIRSR, RP11-1094M14.7, BIK, SYTL3, RPL31P28, RPL23AP16, MIOX, RP11-15P13.1, TEKT3, RP5-828K20.1, CYP21A2, WNT10A, PAEP, ZDHHC11B, FCGR1A, RASAL1, AC108059.2, RP11-3K24.2, TMSB4XP2, TEX14,
SYCP2, RPS17P14, CHMP4BP1, RP11-709A23.2, CALM1P2, RP11-973N13.5, RP11-10F11.4, EIF4A1P12, AL355480.4, RP11-699A7.1, AC093142.2, BNIP3P1, RP5-1099D15.1, ELOCP29, FTH1P22, KLRC1, RP11-78H18.2, RGS2, AC007906.1, MED28P4, NDUFB9P2, RP11-277P12.6, CLNK, ZNF157, SLC7A5P1,
FBXO16, AC139085.2, RP11-96L14.7, RPL23AP19, PCDHB15, ATP5PDP2, RPL34P18, TRGV4, CTXND1, SNTN, CXCR6, FBXW10, IL2, GAPT, RP11-302F12.4, ZNF92, AC098831.4, NKG7, MIA, MORF4L1P5, HMGN2P30, LINC03040, KRT42P, CD8B, APOBEC3G

Transcription factor: ZNF569 (zinc finger protein 569)
